Organism: Homo sapiens
Source: ChEA3 tissue library, muscle
Content: genes co-expressed with the factor in samples of this tissue

Co-expressed genes (300):
CLCF1, STX1A, SACK1G, SH3BGRL3, FOXC2, FOXD1, FXYD5, SPHK1, RIN1, ELOVL1, MBOAT7, TSPO, NCLN, KLF16, SLC25A22, SMAGP, C11orf91, PLAUR, MFSD12, TUBA1C, SLC52A2, PHLDA2, IL11, SEC14L2, HMGA1,
PRR7, TGFB1, PRSS3, ALG3, SLC38A12, SERPINB8, XPO6, GPR150, ITPRIP, LRRC8A, EMP3, RHOG, TOX2, GAS2L1, MYEOV, ARHGDIA, AXL, FAM167A, SPRED3, PRAF2, SRXN1, TPBG, TRNP1, APCDD1L, SLC35C1,
SNAPC2, REEP4, SH2B3, LMF2, UCN2, YRDC, LIF, SH3GL1, CTU1, C11orf24, PLOD3, TMEM214, ARPC1B, SNAI1, SLC20A1, AC018755.16, ADAT3, IMPDH1, PRDM8, HM13, MMP17, BDKRB1, TLCD3A, PIEZO1, CARMIL2,
ABC13-47488600E17.1, ACOT7, MT2A, NCEH1, ATP5MC1P4, TMEM184B, RAB35, ERGIC1, CLEC11A, COTL1, TOR4A, SEMA7A, ASL, MARCHF4, TRPV4, SH3RF1, MSN, RCN3, INSYN2B, CCDC85B, LRRC59, TRBV12-4, PLK3, NACC1, NIBAN2,
S100A16, CCIN, KRTAP2-3, SIPA1L3, ERLIN1, PRKCD, ENG, SLC10A3, SPRYD3, UBE2Z, NUMB, CANT1, PPP1R18, PLP2, PYCR3, ERCC2, PGLS, CCND1, HPCAL1, MGAT1, SMOX, KIAA1549L, SHC1, WDR1, GNAI2,
VASN, SPOCD1, SERPINE1, YIF1B, DLX2, RAC2, CBARP, CDA, CORO1C, KCTD5, CYB561D2, TNFRSF12A, VKORC1, EFHD2, CKAP4, ZNF804A, BCL3, SLC35A2, ALG1, RANGAP1, FKBP1A, TM9SF1, ISLR, SRM, CLIC1,
B3GAT3, VIM, MYDGF, RP11-566K11.2, PFN1, BCL2L1, SEC61A1, MYD88, TOR1A, MOB3A, UAP1, F8A2, PTPN1, GPR3, PPARD, TLCD1, PUSL1, ASB6, FNDC4, TMEM44, FCRLB, LRRC15, PI4K2A, PCNX3, PLCB3,
DIRAS3, CDR2L, SYDE1, AP2M1, AADAC, WDR4, RGS19, SHB, SIGMAR1, RAB5C, DNAJC5, JOSD2, DRAP1, RCE1, SURF4, SLC9A1, SMPD2, ACTB, PIK3CD, DPM2, FJX1, HARS1, SHKBP1, SLC7A1, ANPEP,
ZYX, GPAA1, FURIN, LTBR, SLC35B2, SLC17A9, HGS, ADISSP, PLOD1, MMP14, STATH, ATOSB, QPCTL, AF131216.1, CAP1, GNB2, TFE3, FAM174C, TMEM256-PLSCR3, P4HB, H2AX, RASSF1, IRAK1, SH2D5, AP1S1,
TCIRG1, CD151, CDCP1, CHPF2, TMEM185B, DOK1, SPATA2L, NOL6, CD44, GBA1, LOX, RIPK2, PRELID1, ASPHD1, VASP, PDCD1LG2, TBC1D2, ADAM15, CLTA, QRFP, AC005077.14, VEGFC, SMAP2, WBP1LP2, FAM180A,
PLEKHB2, RAB11FIP5, PLEK2, CFL1, GRINA, GMPPA, CREB3, FOXL1, TMEM165, EDEM1, CCN1, PTBP1P, PES1, TNFRSF10D, TGFBR2, RAB34, TAGLN2, SHISA5, ACD, POP1, FBXL9P, CAPN5, PIAS3, RNH1, AP2A1,
ITPR3, RHOC, MSANTD3, GNPNAT1, GPR176, FTSJ1, KDELR1, CAPN2, RPUSD1, KLHL17, ARFIP2, CRLF1, SERTAD1, SMURF2, AGTRAP, MT1L, SLC75A1, PDLIM4, ANO10, ELFN2, TMEM115, QSOX2, MAP1S, PROZ, TSPAN4

Transcription factor: FOSL1 (FOS like 1, AP-1 transcription factor subunit)
